PMC4322992-oncotarget-05-12111-s004.xlsx-down DEGs-HGNC
Homo sapiens, Enrichr library Rummagene signatures

Study: PMC4322992
Set type: gene sets mined from supplementary tables of open-access papers
Resource: https://rummagene.com/

Labelled down (10):
- RAB20 (RAB20, member RAS oncogene family)
- GLDN (gliomedin)
- PLEKHM3 (pleckstrin homology domain containing M3)
- PRPS1L1 (phosphoribosyl pyrophosphate synthetase 1 like 1)
- MAP2 (microtubule associated protein 2)
- CBY2 (chibby family member 2)
- RBBP8NL (RBBP8 N-terminal like)
- MPDZ (multiple PDZ domain crumbs cell polarity complex component)
- MTUS1 (microtubule associated scaffold protein 1)
- PRPS1 (phosphoribosyl pyrophosphate synthetase 1)
